# ulcerative colitis

Organism: Xenopus tropicalis
Source: Alliance of Genome Resources disease annotations
Evidence codes: IEA electronic annotation

A colitis that is predominantly confined to the mucosa located in colon and includes characteristic ulcers, or open sores.

Associated genes (108):
- LOC100495215 (selection and upkeep of intraepithelial T-cells protein 2-like): implicated via orthology, IEA based on BTNL2 (Hsa)
- LOC100497748 (thrombomodulin): marker via orthology, IEA based on THBD (Hsa)
- il1b (interleukin 1 beta): marker via orthology, IEA based on Il1b (Rno)
- ptger4 (prostaglandin E receptor 4): implicated via orthology, IEA based on PTGER4 (Hsa)
- htra4 (htra serine peptidase 4): marker via orthology, IEA based on HTRA1 (Hsa)
- chrna7 (cholinergic receptor, nicotinic alpha 7): marker via orthology, IEA based on CHRNA7 (Hsa)
- ccr2 (chemokine (C-C motif) receptor 2): marker via orthology, IEA based on CCR3 (Hsa)
- fcrla (high affinity immunoglobulin gamma Fc receptor I): implicated via orthology, IEA based on FCGR2A (Hsa)
- col18a1 (collagen type XVIII alpha 1): marker via orthology, IEA based on Col18a1 (Rno)
- LOC100494132 (Fc receptor-like protein 6): implicated via orthology, IEA based on FCGR2A (Hsa)
- col6a3 (collagen type VI alpha 3 chain): marker via orthology, IEA based on COL6A3 (Hsa)
- LOC100494525 (butyrophilin-like protein 10): implicated via orthology, IEA based on BTNL2 (Hsa)
- ccl20a (C-C motif chemokine 20): marker via orthology, IEA based on Ccl20 (Rno)
- LOC100497756 (mucin-2): marker via orthology, IEA based on Muc2 (Rno)
- LOC100485233 (putative selection and upkeep of intraepithelial T-cells protein 1 homolog): implicated via orthology, IEA based on BTNL2 (Hsa)
- rnd3 (Rho family GTPase 3): implicated via orthology, IEA based on RHO1 (Sce)
- gstt1 (glutathione S-transferase theta 1): implicated via orthology, IEA based on GSTT1 (Hsa)
- LOC100485074 (butyrophilin subfamily 3 member A2): implicated via orthology, IEA based on BTNL2 (Hsa)
- LOC101733514 (selection and upkeep of intraepithelial T-cells protein 1): implicated via orthology, IEA based on BTNL2 (Hsa)
- ccl20.2 (C-C motif chemokine 20 gene 2): marker via orthology, IEA based on Ccl20 (Rno)
- gstm1 (glutathione S-transferase mu 1): implicated via orthology, IEA based on GSTM1 (Hsa)
- fas (Fas cell surface death receptor): marker via orthology, IEA based on Fas (Rno)
- f2 (coagulation factor II, thrombin): marker via orthology, IEA based on F2 (Hsa)
- thbd (thrombomodulin): marker via orthology, IEA based on THBD (Hsa)
- LOC100496876 (selection and upkeep of intraepithelial T-cells protein 2): implicated via orthology, IEA based on BTNL2 (Hsa)
- LOC100497195 (selection and upkeep of intraepithelial T-cells protein 2): implicated via orthology, IEA based on BTNL2 (Hsa)
- alpi (alkaline phosphatase, intestinal, gene 1): marker via orthology, IEA based on ALPI (Hsa)
- LOC100496798 (butyrophilin subfamily 1 member A1): implicated via orthology, IEA based on BTNL2 (Hsa)
- kdr (kinase insert domain receptor): marker via orthology, IEA based on KDR (Hsa)
- LOC100485405 (mucin-2): marker via orthology, IEA based on Muc2 (Rno)
- adipoq (adiponectin, C1Q and collagen domain containing): marker via orthology, IEA based on ADIPOQ (Hsa)
- npsr1 (neuropeptide S receptor 1): implicated via orthology, IEA based on NPSR1 (Hsa)
- gc (group-specific component (vitamin D binding protein)): implicated via orthology, IEA based on GC (Hsa)
- LOC100494743 (intercellular adhesion molecule 5): marker via orthology, IEA based on Icam1 (Rno)
- LOC108644500 (intercellular adhesion molecule 3): marker via orthology, IEA based on Icam1 (Rno)
- LOC101733573 (butyrophilin subfamily 3 member A2): implicated via orthology, IEA based on BTNL2 (Hsa)
- ptgs2 (prostaglandin-endoperoxide synthase 2): implicated via orthology, IEA based on Ptgs2 (Rno)
- esr2 (estrogen receptor 2): marker via orthology, IEA based on ESR2 (Hsa)
- fcgr1 (Fc receptor, IgG, high affinity I): implicated via orthology, IEA based on FCGR2A (Hsa)
- brinp3 (bone morphogenetic protein/retinoic acid inducible neural-specific 3): marker via orthology, IEA based on BRINP3 (Hsa)
- LOC101731445 (butyrophilin-like protein 10): implicated via orthology, IEA based on BTNL2 (Hsa)
- apoa4 (apolipoprotein A4): implicated via orthology, IEA based on APOA4 (Hsa)
- LOC100494903 (intercellular adhesion molecule 5): marker via orthology, IEA based on Icam1 (Rno)
- LOC116406860 (Fc receptor-like protein 3): implicated via orthology, IEA based on FCGR2A (Hsa)
- muc2 (mucin 2, oligomeric mucus/gel-forming): marker via orthology, IEA based on Muc2 (Rno)
- pon2 (paraoxonase 2): marker via orthology, IEA based on PON1 (Hsa), PON3 (Hsa)
- duox1 (dual oxidase 1): marker via orthology, IEA based on DUOX2 (Hsa)
- jak2 (Janus kinase 2 (a protein tyrosine kinase)): implicated via orthology, IEA based on JAK2 (Hsa)
- apln (apelin): marker via orthology, IEA based on APLN (Hsa)
- slc11a1 (solute carrier family 11 member 1): implicated via orthology, IEA based on SLC11A1 (Hsa)
- LOC105945166 (selection and upkeep of intraepithelial T-cells protein 1): implicated via orthology, IEA based on BTNL2 (Hsa)
- stat3.2 (signal transducer and activator of transcription 3, gene 2): implicated via orthology, IEA based on STAT3 (Hsa)
- htra1 (htra serine peptidase 1): marker via orthology, IEA based on HTRA1 (Hsa)
- hspa4 (heat shock protein family A (Hsp70) member 4): marker via orthology, IEA based on HSPA4 (Hsa)
- LOC100494460 (Fc receptor-like protein 2): implicated via orthology, IEA based on FCGR2A (Hsa)
- mhc2-dab (major histocompatibility complex, class II, DA beta): implicated via orthology, IEA based on HLA-DQB1 (Hsa)
- igf1r (insulin like growth factor 1 receptor): marker via orthology, IEA based on IGF1R (Hsa)
- vegfa (vascular endothelial growth factor A): marker via orthology, IEA based on VEGFA (Hsa)
- vipr1 (vasoactive intestinal peptide receptor 1): marker via orthology, IEA based on VIPR1 (Hsa)
- ccl20 (C-C motif chemokine ligand 20): marker via orthology, IEA based on Ccl20 (Rno)
- gpx1 (glutathione peroxidase 1): marker via orthology, IEA based on GPX1 (Hsa)
- cxcr3.2 (C-X-C motif chemokine receptor 3 gene 2): marker via orthology, IEA based on CXCR3 (Hsa)
- cyp24a1 (cytochrome P450 family 24 subfamily A member 1): implicated via orthology, IEA based on CYP24A1 (Hsa)
- rhob (ras homolog family member B): implicated via orthology, IEA based on RHO1 (Sce)
- LOC116406858 (high affinity immunoglobulin gamma Fc receptor I-like): implicated via orthology, IEA based on FCGR2A (Hsa)
- ptgs1 (prostaglandin-endoperoxide synthase 1): implicated via orthology, IEA based on Ptgs1 (Rno)
- btnl8 (butyrophilin like 8): implicated via orthology, IEA based on BTNL2 (Hsa)
- gpx2 (glutathione peroxidase 2): marker via orthology, IEA based on GPX2 (Hsa)
- sell (selectin L): marker via orthology, IEA based on SELP (Hsa)
- vip (vasoactive intestinal peptide): marker via orthology, IEA based on VIP (Hsa)
- mmp1 (matrix metallopeptidase 1): implicated via orthology, IEA based on Mmp1 (Rno)
- acsm3 (acyl-CoA synthetase medium chain family member 3): marker via orthology, IEA based on ACSM3 (Hsa)
- cd40 (CD40 molecule, TNF receptor superfamily member 5): marker via orthology, IEA based on CD40 (Hsa)
- LOC101731430 (selection and upkeep of intraepithelial T-cells protein 2-like): implicated via orthology, IEA based on BTNL2 (Hsa)
- adrb2 (adrenoceptor beta 2): marker via orthology, IEA based on Adrb2 (Rno)
- selp (selectin P): marker via orthology, IEA based on SELP (Hsa)
- fgf7 (fibroblast growth factor 7): marker via orthology, IEA based on FGF7 (Hsa)
- LOC100494113 (mucin-2): marker via orthology, IEA based on Muc2 (Rno)
- LOC105946938 (interleukin-1 beta-like): marker via orthology, IEA based on Il1b (Rno)
- LOC100495695 (butyrophilin-like protein 8): implicated via orthology, IEA based on BTNL2 (Hsa)
- LOC100494747 (mucin-2): marker via orthology, IEA based on Muc2 (Rno)
- vegfb (vascular endothelial growth factor B): marker via orthology, IEA based on VEGFA (Hsa)
- XB5960289 (provisional ortholog of Fc receptor like 4): implicated via orthology, IEA based on FCGR2A (Hsa)
- cdkn1a (cyclin-dependent kinase inhibitor 1A): marker via orthology, IEA based on CDKN1A (Hsa)
- LOC100485197 (mucin-2): marker via orthology, IEA based on Muc2 (Rno)
- il10 (interleukin 10): marker via orthology, IEA based on IL10 (Hsa)
- LOC101733331 (butyrophilin subfamily 3 member A2): implicated via orthology, IEA based on BTNL2 (Hsa)
- LOC100498223 (mucin-2): marker via orthology, IEA based on Muc2 (Rno)
- rhoa.2 (ras homolog gene family, member A, gene 2): implicated via orthology, IEA based on RHO1 (Sce)
- hnmt (histamine N-methyltransferase): marker via orthology, IEA based on HNMT (Hsa)
- cxcr4 (C-X-C motif chemokine receptor 4): marker via orthology, IEA based on CXCR4 (Hsa)
- faslg (Fas ligand): marker via orthology, IEA based on Faslg (Rno)
- duox2 (dual oxidase 2): marker via orthology, IEA based on DUOX2 (Hsa)
- stat3 (signal transducer and activator of transcription 3 gene 1): implicated via orthology, IEA based on STAT3 (Hsa)
- col1a1 (collagen, type I, alpha 1): marker via orthology, IEA based on COL1A1 (Hsa)
- aqp7 (aquaporin 7): marker via orthology, IEA based on AQP7 (Hsa)
- LOC100490280 (mucin-2): marker via orthology, IEA based on Muc2 (Rno)
- rhoc (ras homolog family member C): implicated via orthology, IEA based on RHO1 (Sce)
- LOC101733623 (selection and upkeep of intraepithelial T-cells protein 2): implicated via orthology, IEA based on BTNL2 (Hsa)
- igf2 (insulin like growth factor 2): marker via orthology, IEA based on IGF2 (Hsa)
- btn2a1 (butyrophilin subfamily 2 member A1): implicated via orthology, IEA based on BTNL2 (Hsa)
- LOC100492329 (mucin-2): marker via orthology, IEA based on Muc2 (Rno)
- tnf (tumor necrosis factor): marker via orthology, IEA based on TNF (Hsa), Tnf (Rno)
- fcrlb (Fc receptor like B): implicated via orthology, IEA based on FCGR2A (Hsa)
- mtrr (5-methyltetrahydrofolate-homocysteine methyltransferase reductase): implicated via orthology, IEA based on MTRR (Hsa)
- LOC100497039 (selection and upkeep of intraepithelial T-cells protein 2): implicated via orthology, IEA based on BTNL2 (Hsa)
- LOC100485356 (mucin-2): marker via orthology, IEA based on Muc2 (Rno)
- LOC100498375 (mucin-2): marker via orthology, IEA based on Muc2 (Rno)

Identifier: DOID:8577
Synonyms: colitis gravis; Idiopathic Proctocolitis; inflammatory bowel disease, ulcerative colitis type
Parent terms: is a autoimmune disease of gastrointestinal tract; is a colitis; is a primary immunodeficiency disease
